Organism: Mus musculus
Source: TargetScan Mouse
Method: predicted from conserved seed matches in 3' UTRs; 8mer sites are usually the strongest, then 7mer-m8 and 7mer-A1

Predicted targets whose best site is 7mer-1a (104):
- Traf4 (TNF receptor associated factor 4)
- Ptprf (protein tyrosine phosphatase receptor type F)
- Atad1 (ATPase family, AAA domain containing 1)
- Tex2 (testis expressed gene 2)
- Osbpl8 (oxysterol binding protein-like 8)
- Mtmr2 (myotubularin related protein 2)
- Trim2 (tripartite motif-containing 2)
- Ppp1r9b (protein phosphatase 1, regulatory subunit 9B)
- Luc7l3 (LUC7-like 3 (S. cerevisiae))
- Tfap2a (transcription factor AP-2, alpha)
- Lmx1b (LIM homeobox transcription factor 1 beta)
- Paf1 (Paf1, RNA polymerase II complex component)
- Reck (reversion-inducing-cysteine-rich protein with kazal motifs)
- Klf2 (Kruppel-like transcription factor 2 (lung))
- Rnf217 (ring finger protein 217)
- Btaf1 (B-TFIID TATA-box binding protein associated factor 1)
- Gmfb (glia maturation factor, beta)
- Golga2 (golgin A2)
- Exoc5 (exocyst complex component 5)
- Rybp (RING1 and YY1 binding protein)
- Sv2b (synaptic vesicle glycoprotein 2b)
- Edem3 (ER degradation enhancer, mannosidase alpha-like 3)
- Nsg1 (neuron specific gene family member 1)
- Elovl6 (ELOVL fatty acid elongase 6)
- Fbxo28 (F-box protein 28)
- Vamp2 (vesicle-associated membrane protein 2)
- Kcns3 (potassium voltage-gated channel, delayed-rectifier, subfamily S, member 3)
- Chek1 (checkpoint kinase 1)
- Gga1 (golgi associated, gamma adaptin ear containing, ARF binding protein 1)
- Gk5 (glycerol kinase 5)
- Ror1 (receptor tyrosine kinase-like orphan receptor 1)
- Pip4k2c (phosphatidylinositol-5-phosphate 4-kinase, type II, gamma)
- Rora (RAR-related orphan receptor alpha)
- Ago3 (argonaute RISC catalytic subunit 3)
- Nfxl1 (nuclear transcription factor, X-box binding-like 1)
- Slc16a6 (solute carrier family 16 (monocarboxylic acid transporters), member 6)
- Mb21d2 (Mab-21 domain containing 2)
- Fgf11 (fibroblast growth factor 11)
- C2cd2 (C2 calcium-dependent domain containing 2)
- Fam81a (family with sequence similarity 81, member A)
- Zdhhc23 (zinc finger, DHHC domain containing 23)
- Lrp11 (low density lipoprotein receptor-related protein 11)
- Syt1 (synaptotagmin I)
- Raver2 (ribonucleoprotein, PTB-binding 2)
- Irs2 (insulin receptor substrate 2)
- Hic2 (hypermethylated in cancer 2)
- Mbnl1 (muscleblind like splicing regulator 1)
- Zfp217 (zinc finger protein 217)
- Fam78b (family with sequence similarity 78, member B)
- Ccnt2 (cyclin T2)
- Kcnj3 (potassium inwardly-rectifying channel, subfamily J, member 3)
- G3bp1 (G3BP stress granule assembly factor 1)
- Sesn3 (sestrin 3)
- Trio (triple functional domain (PTPRF interacting))
- Bbx (bobby sox HMG box containing)
- Kcnc3 (potassium voltage gated channel, Shaw-related subfamily, member 3)
- Dtna (dystrobrevin alpha)
- Spata2 (spermatogenesis associated 2)
- Tet2 (tet methylcytosine dioxygenase 2)
- Smad4 (SMAD family member 4)
- Arfgef3 (ARFGEF family member 3)
- Plcl2 (phospholipase C-like 2)
- Mms19 (MMS19 cytosolic iron-sulfur assembly component)
- Mfhas1 (malignant fibrous histiocytoma amplified sequence 1)
- Prrc2c (proline-rich coiled-coil 2C)
- Tgfbr2 (transforming growth factor, beta receptor II)
- Bcl2l2 (BCL2-like 2)
- Foxn2 (forkhead box N2)
- Prkaa2 (protein kinase, AMP-activated, alpha 2 catalytic subunit)
- Wdr20 (WD repeat domain 20)
- Lypd1 (Ly6/Plaur domain containing 1)
- Naa15 (N(alpha)-acetyltransferase 15, NatA auxiliary subunit)
- Ccdc50 (coiled-coil domain containing 50)
- Onecut2 (one cut domain, family member 2)
- Dnajc16 (DnaJ heat shock protein family (Hsp40) member C16)
- Kcnk12 (potassium channel, subfamily K, member 12)
- Igsf10 (immunoglobulin superfamily, member 10)
- Sec14l1 (SEC14-like lipid binding 1)
- Cxcl12 (C-X-C motif chemokine ligand 12)
- Erp44 (endoplasmic reticulum protein 44)
- Npat (nuclear protein in the AT region)
- Sorl1 (sortilin-related receptor, LDLR class A repeats-containing)
- Slc6a8 (solute carrier family 6 (neurotransmitter transporter, creatine), member 8)
- Cblb (Cbl proto-oncogene b)
- Clasp1 (CLIP associating protein 1)
- Trim66 (tripartite motif-containing 66)
- Csmd1 (CUB and Sushi multiple domains 1)
- Shank1 (SH3 and multiple ankyrin repeat domains 1)
- Hectd2 (HECT domain E3 ubiquitin protein ligase 2)
- Twf1 (twinfilin actin binding protein 1)
- Usp31 (ubiquitin specific peptidase 31)
- Rab3gap2 (RAB3 GTPase activating protein subunit 2)
- Pakap (paralemmin A kinase anchor protein)
- Dcun1d4 (defective in cullin neddylation 1 domain containing 4)
- Pik3cd (phosphatidylinositol-4,5-bisphosphate 3-kinase catalytic subunit delta)
- Megf11 (multiple EGF-like-domains 11)
- Robo1 (roundabout guidance receptor 1)
- Cux1 (cut-like homeobox 1)
- Adcy1 (adenylate cyclase 1)
- Trp53inp1 (transformation related protein 53 inducible nuclear protein 1)
- Mier2 (MIER family member 2)
- Mtpn (myotrophin)
- Dcp2 (decapping mRNA 2)
- Erc2 (ELKS/RAB6-interacting/CAST family member 2)

Predicted targets whose best site is 7mer-m8 (367):
2310022B05Rik, 2510009E07Rik, Abce1, Actr3b, Adcyap1, Adcyap1r1, Adnp, Adra2a, Afap1l1, Ago1, Agps, Ahcyl1, Akt3, Alpk1, Angptl2, Ank3, Ankrd40, Ano4, Apmap, Arc, Arcn1, Arel1, Arfgef2, Arhgap19, Arhgef6,
Arhgef7, Arid5b, Asap1, Atf3, Atp1b1, Atp2b2, Atp2b3, Atp2b4, Atp8a2, Atxn1, Atxn1l, B4galt5, Bend3, Bmper, Bmpr1a, Bmpr2, Bsn, Btbd10, Btbd2, Bzw2, Cacng2, Cadm4, Calml4, Caln1, Camk2d,
Casz1, Ccdc171, Ccnd2, Ccng2, Ccser2, Cd47, Cdc73, Cenpb, Cep170, Chst11, Chsy1, Cic, Cilk1, Cldn12, Cnot9, Cox20, Coxfa4, Creg1, Csnk1a1, Csnk1g1, Ctdsp2, Cux2, D630045J12Rik, Dcp1a, Dcps,
Dcx, Ddx3x, Desi1, Dgkh, Dhodh, Dip2c, Diras2, Dlg2, Dlgap2, Dram2, Dusp5, Dvl2, Ebag9, Efnb2, Elk1, Elk4, Eloa, Elovl2, Entpd1, Entpd4, Entpd4b, Epha7, Etv3, Extl2, Eya1,
Fam171b, Fam219a, Fancf, Fbxl16, Fermt2, Fgf1, Fgf16, Fli1, Fndc5, Frk, Frmd4a, Fut9, Fzd1, Gabpb1, Gata3, Gbp7, Gcc2, Gdap1l1, Ggnbp2, Gja1, Glrb, Gpc1, Gpm6b, Gpr3, Gria3,
Grid2, Grik3, Grk5, Grpel1, Gucy1a2, Helz, Hif1a, Hipk3, Hnrnpa1, Hnrnpa3, Hnrnpu, Hoxb2, Hs6st1, Htr1a, Igf2bp1, Igf2bp2, Ikzf5, Ilrun, Inhba, Inpp4a, Ip6k3, Iqsec2, Jakmip2, Jdp2, Josd1,
Kat6b, Kcna6, Kcnb1, Kcng3, Kcnq5, Kctd1, Kctd10, Kdm5b, Klf16, Klf3, Klf4, Klf8, Klhdc10, Klhl15, Klhl28, Kpna3, Kpna4, Lcp1, Ldaf1, Ldb2, Lgi1, Limk2, Lmln, Lmtk2, Lpgat1,
Lrrn1, Man2a1, Map2k4, Map4, Mapk10, Mapkbp1, Mapre3, Mat2a, Mbd6, Med13, Mef2a, Mef2c, Megf9, Mims2, Mknk1, Mmp11, Mmp16, Mob3b, Mosmo, Mras, Msrb3, Mtdh, Myef2, Myo1c, Myocd,
Mypop, Myt1l, Nags, Nbea, Nck1, Nckipsd, Ncoa1, Ncoa2, Ndrg4, Nectin1, Neurl1a, Nherf4, Nol3, Nptx1, Nrp1, Nucks1, Nudt4, Nup153, Pak5, Pank3, Patl1, Pcnx2, Pcp4l1, Pde4a, Pde7a,
Pde7b, Pde8b, Peds1, Peli1, Peli2, Pggt1b, Phf20, Phf24, Phlpp2, Phospho1, Phtf2, Pias4, Pim2, Pitpnc1, Plcg1, Pogk, Pou2f3, Ppp1cc, Prdm16, Prima1, Prkd3, Prpf40a, Psd3, Psmb4, Psmb5,
Ptbp2, Ptchd4, Ptk2, Ptpn9, Ptprd, Pura, Qki, Rab1b, Rab5b, Ralbp1, Ralgps2, Ranbp10, Rap2a, Rara, Rarb, Rbmx, Rcor1, Rho, Rhot1, Rims1, Rims2, Rnf144a, Rnf152, Rps6ka5, Rsf1,
Rufy2, Sap18, Scrt1, Sdcbp, Sec62, Sema3a, Sgms1, Sh2d3c, Siah1a, Siah1b, Sirt1, Ski, Skor1, Slc35a1, Slc39a5, Slc44a5, Slc49a4, Slc4a3, Slc4a8, Slc5a7, Slc7a11, Slco2a1, Slf2, Slitrk6, Snta1,
Sntb2, Snx18, Socs4, Sp1, Sp3, Spock1, Spop, St3gal6, St6gal2, St8sia3, Stambp, Stk38l, Stmn4, Syn3, Syncrip, Taf10, Tbc1d30, Tbc1d4, Tbk1, Tbx4, Tcf7l2, Tet3, Tgfbr1, Tlk1, Tln1,
Tmem168, Tmem9, Tnpo2, Tomm6, Tram1, Trappc8, Trim23, Trpc1, Trpm7, Tsen54, Tspan31, Tsr2, Txnip, Uba5, Ubr4, Ubxn6, Uri1, Usp42, Vgll4, Wac, Ybx2, Ythdf3, Ywhae, Ywhag, Zbed4,
Zbtb1, Zbtb44, Zc3hav1l, Zcchc14, Zdhhc6, Zeb2, Zfp143, Zfp292, Zfp362, Zfp385a, Zfp704, Zfp831, Zfyve27, Zhx3, Zkscan1, Znhit6, Znrf3

Predicted targets whose best site is 8mer (256):
Myo9a Spmip4 Elk3 Topors Clcn3 Ntng1 Grin2b Ext1 Rnf138 Cep164 Washc4 Nrg1 Tnpo1 Wapl Ccdc92b Wdr45b Rgl1 Kcnj6 Gpr158 Ildr2 Slco5a1 Rock1 Zfp652 Glyctk Nampt
Bach1 Cdkl1 Cadm3 Anxa7 Sertad2 Ado Slfn5 Kansl1l Hoxa10 Parn Actr5 Rnf26rt Syt2 Tsc22d2 Gclm Slc6a5 Ppargc1b Sim2 Vps37c Garin1b Agap1 Zfp275 Sdk1 Rsc1a1 Faxc
Mapre2 Jade1 Gsk3b Hif1an Ghsr Mob1b Setd7 Lonrf1 Stard4 Mpi Foxo1 Hps5 Kdm7a Entpd7 Cpd Clic4 Jak2 Pou3f3 Ago2 Mphosph9 Slc24a2 Arhgef2 Dpf1 Syt3 Psip1
Ppp1r12c Atg14 Zbtb46 Mtmr12 Fkbp1a Rorb Mrrf Gas7 Pik3r2 Ube2d3 Neto2 Myo1b Chmp4b Foxn3 Ergic2 Erbb4 Bahcc1 Ssr1 Ipcef1 Arhgap6 Vcan Kif3b Gng7 0610030E20Rik Cyyr1
Phldb2 Ubox5 Kdm1b Cramp1 Pdp1 Snrk Mtus1 Smad5 Kcnrg Col5a1 Cacna1d Zfp518a Aebp2 Gramd4 Ppp6r3 Polr1b Pter Gabrb2 Smarce1 Zfp654 Strbp Pcdhb12 Slc8a1 Scn2b Rnf26
Nherf2 Stat6 Lzts1 Setbp1 Acvr1b Kmt5c Bmp10 Rab39b Srpra Nxph1 Smim13 Hmgxb3 Zswim4 Rspo2 Rbak Stk35 Ric1 Kcnd1 Mturn Pard3 Nr3c2 Cntnap1 Slc39a13 Slc9a9 Adissp
Dnajb14 Cttnbp2 Zfp385b Bace1 Gpr21 Cdyl2 Esrra Gabrb1 Aplf Usp13 Atp8a1 Prlr Rapgef6 Ptpn21 Ak4 Wnt3 Rsbn1l Cplx2 Tlcd5 Trub1 Zfp322a Net1 Unc13a Rap1gds1 Pnma2
Zdhhc18 Frmpd4 Ebf1 Cplx1 Taf4 Evi5 Rasal2 Vldlr Asph Zranb2 Shisa6 Col4a3 Nefm Arhgap11a Kcnab3 Srsf3 Ice1 Stab2 1600012H06Rik Sytl5 Trpc6 Ndufb9 Ddi2 Zfp282 Zfp236
Asns Ubfd1 Lingo2 Ints2 Arih1 Ssr2 Slc30a4 Man1a Mtss1 Shisa7 Wscd2 Msl2 Rars2 Arhgef4 Otub2 Cacna1e Ermp1 Ccsap Ppp2r5c Prune2 Kcnn3 Dag1 Lancl3 Lmbrd2 Ttc14
Pcyt1a Dtnbp1 Scn2a Rbfox2 Pde1a Thrb Impa1 Hcn1 Camk1g Dyrk1b Gulp1 Rps6kb1 Rnf43 Pdcl Clvs2 Bcl9l Rock2 Zbtb34 Kcnb2 Hcn2 Slc12a6 Col14a1 Zbtb35 Pcyt1b Trpv3
Dusp8 Cop1 Sp9 Tmed5 Fcho2 Lats2

microRNA family: miR-135-5p
